Set: HSF1 Activation R-HSA-3371511
Species: Homo sapiens
Database: Enrichr library Reactome 2022
Set type: genes taking part in a curated pathway
Resource: https://reactome.org/download-data

Genes (29):
- COL4A6 (collagen type IV alpha 6 chain)
- CRYBA4 (crystallin beta A4)
- DEDD2 (death effector domain containing 2)
- DNAJB1 (DnaJ heat shock protein family (Hsp40) member B1)
- DNAJB6 (DnaJ heat shock protein family (Hsp40) member B6)
- EEF1A1 (eukaryotic translation elongation factor 1 alpha 1)
- FKBP4 (FKBP prolyl isomerase 4)
- GML (glycosylphosphatidylinositol anchored molecule like)
- HDAC6 (histone deacetylase 6)
- HSBP1 (heat shock factor binding protein 1)
- HSF1 (heat shock transcription factor 1)
- HSP90AA1 (heat shock protein 90 alpha family class A member 1)
- HSP90AB1 (heat shock protein 90 alpha family class B member 1)
- HSPA1A (heat shock protein family A (Hsp70) member 1A)
- HSPA1B (heat shock protein family A (Hsp70) member 1B)
- HSPA1L (heat shock protein family A (Hsp70) member 1 like)
- HSPA6 (heat shock protein family A (Hsp70) member 6)
- HSPH1 (heat shock protein family H (Hsp110) member 1)
- MRPL18 (mitochondrial ribosomal protein L18)
- POLR1A (RNA polymerase I subunit A)
- POLR1B (RNA polymerase I subunit B)
- PTGES3 (prostaglandin E synthase 3)
- RLN1 (relaxin 1)
- RPA3 (replication protein A3)
- SERPINH1 (serpin family H member 1)
- TNFRSF21 (TNF receptor superfamily member 21)
- UBB (ubiquitin B)
- VCP (valosin containing protein)
- YWHAE (tyrosine 3-monooxygenase/tryptophan 5-monooxygenase activation protein epsilon)
